Organism: Homo sapiens
Source: Harmonizome dataset GO Biological Process Annotations 2023
Set type: biological process
Association: gene-biological process associations from curated gene annotations
Measurement: association by literature curation

Genes (52):
- FGA (fibrinogen alpha chain)
- TESK1 (testis associated actin remodelling kinase 1)
- PTK2 (protein tyrosine kinase 2)
- CARMIL1 (capping protein regulator and myosin 1 linker 1)
- FERMT2 (FERM domain containing kindlin 2)
- CDC42 (cell division cycle 42)
- NELL1 (neural EGFL like 1)
- DOCK1 (dedicator of cytokinesis 1)
- ACTN4 (actinin alpha 4)
- FGG (fibrinogen gamma chain)
- MYOC (myocilin)
- P4HB (prolyl 4-hydroxylase subunit beta)
- ITGB1BP1 (integrin subunit beta 1 binding protein 1)
- FLNA (filamin A)
- DOCK5 (dedicator of cytokinesis 5)
- MELTF (melanotransferrin)
- TACSTD2 (tumor associated calcium signal transducer 2)
- KANK1 (KN motif and ankyrin repeat domains 1)
- S100A10 (S100 calcium binding protein A10)
- LIMS1 (LIM zinc finger domain containing 1)
- OLFM4 (olfactomedin 4)
- CASS4 (Cas scaffold protein family member 4)
- SPRY4 (sprouty RTK signaling antagonist 4)
- LIMS2 (LIM zinc finger domain containing 2)
- C1QBP (complement C1q binding protein)
- ARHGEF7 (Rho guanine nucleotide exchange factor 7)
- GBP1 (guanylate binding protein 1)
- PDPN (podoplanin)
- CRKL (CRK like proto-oncogene, adaptor protein)
- RREB1 (ras responsive element binding protein 1)
- AP1AR (adaptor related protein complex 1 associated regulatory protein)
- CSPG5 (chondroitin sulfate proteoglycan 5)
- ABL1 (ABL proto-oncogene 1, non-receptor tyrosine kinase)
- CORO1C (coronin 1C)
- CIB1 (calcium and integrin binding 1)
- MYADM (myeloid associated differentiation marker)
- FBLN1 (fibulin 1)
- MDK (midkine)
- FGB (fibrinogen beta chain)
- RAC1 (Rac family small GTPase 1)
- NEDD9 (neural precursor cell expressed, developmentally down-regulated 9)
- WASHC2C (WASH complex subunit 2C)
- PKP2 (plakophilin 2)
- ILK (integrin linked kinase)
- CALR (calreticulin)
- RAC3 (Rac family small GTPase 3)
- EFNA5 (ephrin A5)
- RCC2 (regulator of chromosome condensation 2)
- DMTN (dematin actin binding protein)
- APOA1 (apolipoprotein A1)
- CRK (CRK proto-oncogene, adaptor protein)
- TRIOBP (TRIO and F-actin binding protein)

Gene list: regulation of substrate adhesion-dependent cell spreading
Any process that modulates the frequency, rate or extent of substrate adhesion-dependent cell spreading. (Gene Ontology, GO_1900024)
Link: http://amigo.geneontology.org/amigo/term/GO_1900024
